ZNF274 (zinc finger protein 274)
Homo sapiens, ChEA3 tissue library, pancreas

Content: genes co-expressed with the factor in samples of this tissue

Co-expressed genes (300):
SDHAP1, ZNF419, RSKR, COX6B2, ZNF544, ZNF714, SIM2, LTB4R, PTK6, MYO19, HCAR1, ZNF841, RDH13, OSBPL2, MYO18A, RRN3P3, PRKD2, METTL17, ZNF765, IRF3, LASP1NB, ABCD4, PDZD7, RRN3P1, ZNF321P,
KCNJ14, TMEM105, ZNF83, ZNF26, ANKRD30BP2, LY6G5B, DNASE1, TFAP4, MARK3, ZNF839, ZNF789, ZNF554, EMC3-AS1, SPACA6, ZNF707, ZNF587, PROSER3, DHRS1, CTC-281F24.3, CICP27, TRIM41, LRIG2, CABP4, ZNF440, ZNF432,
ACSF3, LAT, DNAH2, NBPF25P, L3MBTL1, EGFL8, ACSF2, NPHP3, PDE4C, HSH2D, XAF1, HIF3A, DGKA, SCAND2P, ZNF133, ZBTB25, SH2D3A, DDX60L, C6orf141, OSBPL3, ARAP3, HAUS5, PRSS22, VRK3, ANKRD13D,
PLA2G4B, SLC12A9, MAPK12, KCNK6, RPL32P3, ARFRP1, ZNF526, JMJD7-PLA2G4B, PLEKHA7, ANKMY1, CCDC9B, SLC35A3, HERC2P9, AFG3L1P, PMS2P3, CACNB1, EPS8L1, MSH5, PABPC1L, LRRK1, PGAM1P7, RP11-313J2.1, AGER, ZNF320, SP140L,
KMT5C, TSLIG3C, CLUHP3, AGAP9, ZNF266, MX2, ZNF224, CYTH2, RP11-927P21.5, GTF2IP20, IQANK1, ZNF611, LMBR1L, CHFR, ELMOD3, SH3BP2, CLASRP, PCBD2, STK31, RP13-104F24.3, COX19, FER1L4, RHBDF2, DIP2A, PHKG2,
ZNF701, ATAD5, SLC51A, TTLL5, ZNF160, IFI27, UPK3BL1, TRPM4, FCHSD1, C5AR2, PRR3, DCLRE1C, GDPD3, DNAH1, RP13-104F24.1, RP11-252A24.2, LCAT, TNFRSF25, SUZ12P1, ZNF814, BNIP3P4, CTD-3006G17.2, RECQL5, FNBP4, NADSYN1,
TRIP10, RP11-15G8.1, ZBTB12BP, RGS12, AC093838.4, ALS2CL, ANKS3, NSUN5P1, CCDC142, GTF2IRD1, CENPT, ATG14, TIMM23B, FBXL12, PCDHB1, SCGB3A2, CYP27C1, AC112229.1, ANKRD10, C1QTNF6, KCNN4, YJEFN3, ZNF8, CEP295NL, SYT15,
TMC6, OSGEP, CARS2, GSDMB, CEACAM1, TMEM86B, TRIM38, RILPL1, RNF215, WDR90, POU5F1, DNAH3, TMEM106A, AC156455.2, ARFGAP1, DNAH17, TOP6BL, CYP3A5, ZNF169, ZNF785, LIME1, ZNF233, NUP62, DENND3, UNC13D,
ATP2A1, ZNF500, RP11-274B21.12, RP4-583P15.15, ZBTB8A, MAPKAPK5, RTEL1-TNFRSF6B, ATF6B, LINC02210, DTX2P1, LDLRAD2, ING5, PLEKHM1P1, INF2, KHDC4, CFLAR, CEP89, TRIM72, DTX2, LPIN3, CTC-479C5.12, BTBD19, OR1L6, ZNF385C, HLA-V,
MROH7, TRIM56, DIS3L2, FAM227A, FAM157A, CATSPERG, ARRDC1, AC004980.7, CIMIP5, RABL2A, CCDC57, PRSS27, SLC27A1, POLR2J2, CTD-2105E13.6, IFI44, ZNF3, TRPV3, ZNF783, PSD4, PNKP, PCDHGA8, KLHDC4, GPR132, MINDY2,
RAD9A, EMP2, AGAP4, CTD-2537I9.19, MLKL, TLCD2, KLK4, NBPF11, NEK8, RP11-274B21.3, KLC1, SLC17A9, CORIN, LTO1, ZNF528, FAM86B3P, NOD1, MICALL2, ZNF969P, VWA5B1, GON4L, AP1M1, XDH, POU2F3, SETD4,
UVSSA, NUBPL, JRK, PLEKHG5, D2HGDH, BMS1P2, RP11-419C5.2, STING1, NKTR, MDM4, MLPH, MORN3, CHST6, SCLY, GK5, ZNF665, MEAK7, NAT9, CCDC200, ZNF70, SAP25, CYP1A2, NFATC2IP, GRK2, MIGA2
